# Circadian Clock

Organism: Homo sapiens
Source: Harmonizome dataset Reactome Pathways 2014
Set type: pathway

Genes (55):
ATF2, AVP, BHLHE40, BHLHE41, BMAL1, BMAL2, BTRC, CARM1, CHD9, CLOCK, CPT1A, CREB1, CREBBP, CRY1, CRY2, CSNK1D, CSNK1E, CUL1, DBP, ELOVL3, EP300, F7, FBXL3, HDAC3, HELZ2,
HIF1A, MED1, MEF2C, MEF2D, NAMPT, NCOA1, NCOA2, NCOA6, NCOR1, NOCT, NPAS2, NR1D1, NR3C1, PER1, PER2, PPARA, PPARGC1A, RORA, RPS27A, RXRA, SERPINE1, SKP1, SMARCD3, SREBF1, TBL1X,
TBL1XR1, TGS1, UBA52, UBB, UBC

Link: http://www.reactome.org/PathwayBrowser/#/R-HSA-400253
